Organism: Homo sapiens
Source: CellMarker 2.0
Tissue: Brain
Condition: Lung Cancer

Marker genes (1):
- MRC1 (mannose receptor C-type 1): reported as CD206; experiment (PMID 32496556)

Cell type: Pro-tumor M2 microglial cell, Brain, Lung Cancer
Papers: Nicotine promotes brain metastasis by polarizing microglia and suppressing innate immune function. The Journal of experimental medicine 2020 (PMID 32496556)
